Organism: Canis lupus familiaris
Source: Gene Ontology annotations
Aspect: cellular component
Evidence codes: IBA biological aspect of ancestor; IEA electronic annotation

Genes annotated directly (2):
- A0A8I3NG76: part of, IBA
- MRPL9: part of, IBA

Genes annotated directly: part of, IEA (16):
MRPL58 NSUN3 MRPS18A MRPL27 MRPL37 GADD45GIP1 MRPL38 MRPL24 MRPL40 MRPL57 MRPL35 MRPL18 MRPL16 MRPL39 MRPL49 MRPL23

Genes annotated directly: part of, IBA; IEA (27):
- MRPL11
- MRPL32
- A0A8I3N334
- A0A8I3NDK1
- MRPL22
- MRPL30
- A0A8I3N464
- MRPL2
- MRPL46
- LOC119868860 (39S ribosomal protein L21, mitochondrial-like)
- MRPL3
- MRPL54
- MRPL28
- MRPL12
- MRPL13
- MRPL4
- MRPL50
- MRPL43
- MRPL51
- MRPL36
- MRPL15
- MRPL44
- MRPL47
- MRPL42
- MRPL19
- MRPS30
- MRPL10

Genes annotated directly: part of, IEA; IBA (4):
- LOC119868876 (39S ribosomal protein L21, mitochondrial-like)
- MRPL41
- MRPL52
- MRPL55

GO term: mitochondrial large ribosomal subunit
The larger of the two subunits of a mitochondrial ribosome. Two sites on the ribosomal large subunit are involved in translation: the aminoacyl site (A site) and peptidyl site (P site).
Identifier: GO:0005762
Parent terms: is a organellar large ribosomal subunit; is a mitochondrial protein-containing complex; part of mitochondrial ribosome
